# Cracr2b

Organism: Mus musculus
Source: miEAA, miRTarBase mature

microRNAs (14):
mmu-miR-10a-5p, mmu-miR-706, mmu-miR-876-5p, mmu-miR-1199-5p, mmu-miR-151-5p, mmu-miR-665-3p, mmu-miR-5135, mmu-miR-10b-5p, mmu-miR-1194, mmu-miR-1912-3p, mmu-miR-339-5p, mmu-miR-139-5p, mmu-miR-3089-5p, mmu-miR-1195
